Gene list: PDPK1
Organism: Homo sapiens
Source: Harmonizome dataset PhosphoSitePlus Substrates of Kinases
Set type: kinase
Association: substrate-kinase associations from low-throughput or high-throughput phosphoproteomics data
Measurement: association by data aggregation
3-phosphoinositide dependent protein kinase 1.  (NCBI Entrez Gene Database, 5170)
Link: http://www.ncbi.nlm.nih.gov/gene/5170

Genes (24):
AKT1, AKT2, AKT3, EPAS1, ITGB3, MAP2K1, MAP2K2, MAP3K5, PAK1, PDHA1, PDPK1, PKN1, PKN2, PRKACA, PRKCE, PRKCZ, RPS6KA3, RPS6KB1, RPS6KB2, SGK1, SGK2, SGK3, SPHK2, TSSK3
